Organism: Homo sapiens
Source: Harmonizome dataset CCLE Cell Line Gene Expression Profiles
Set type: cell line
Association: gene-cell line associations by differential expression of gene across cell lines
Measurement: gene expression by microarray

High expression (803):
CLEC4D, JAK3, ZNF80, SNHG32, ALAS1, HCG11, DHX16, GK, UBXN2B, GTPBP10, THUMPD2, SLC51A, ASB15, ADAM28, NOD2, ARHGAP15, ADGRG3, ABCA13, TXLNG, COASY, SBNO2, GYG1, GTPBP8, MDC1, ABCF1,
MISO1, PRRC2A, DICER1, FCER1G, SMG9, COQ10B, CLASRP, AQP9, SLC26A4, PRR3, STAT3, CDK5RAP2, DMWD, SNHG29, RASA2, ZNF527, DNAJC7, GLUD1, LSM2, XRN2, NSMAF, ZSCAN9, SNRPD2, DHX8, AGTPBP1,
PSMC3IP, NDST2, USP32, GPLD1, CHSY1, ADAM19, BECN1, FYCO1, DHX35, ATR, CD163, INAFM1, PCNX2, CSGALNACT2, WNT3, TSLIG3C, MGC16142, CMAHP, LOC286178, KRIT1, MAPK11, SAXO1, SLAMF8, CCDC34, SOCS3,
SEC31B, AHI1, LOC731424, TNKS2, GATAD1, COX19, BCL3, CCDC9, LIMK2, ARIH2OS, CEP120, CACNA1E, UPK1B, MLX, GPATCH8, SKIC2, OR14J1, FLOT2, SCARNA17, RABGGTB, ZNF45, BRCA1, PIGA, SAE1, ANKIB1,
RLIG1, DXO, STRN4, OPA3, EML2, PEX1, ZNF224, RBM48, KAT2A, CD300A, DDX59, MON1B, USP6, KPTN, ZNF526, MKRN2, SYMPK, DYSF, PCNX1, ALK, CD177, KIR2DL4, TEX101, DRC9, MCTP2,
LINS1, PHYKPL, ZFAS1, EIF2S3, FLJ32955, EXOSC5, TRIM27, MAPK14, SNHG15, BTNL2, PTPN2, EPB41L4A-AS1, TMEM68, NREP, PDE1B, FLOT1, MTMR7, IRGQ, CASP4, WDR41, SRRM5, SIPA1L1, NKG7, CYTH4, CCL16,
ATF6B, SLC25A37, CWC27, FCRLB, C9orf72, EIF2S1, IL1RAP, GABPB1, RBM39, SMG6, LOC647323, PSME3, BATF3, CASC15, ZIC4, MMP20, CD300C, GZF1, C4orf36, RGS16, LOC100130691, PGBD1, LRTM2, ZXDC, PGS1,
SOS2, PSMD8, EXOG, KIRREL2, FANCB, ERCC1, C11orf42, GZMB, CEBPB, MGC12916, MRPS18B, TAF1, RAB28, IGFLR1, ZCCHC4, OR5P2, RCAN2, NFIL3, ZBTB46, ZNF180, DMBX1, PHKA2, LARS1, TTLL13, DBF4,
TERB2, FAM215A, TRIM39, LOC100507506, C6orf136, ERC2-IT1, IL2RA, TCOF1, MYOM1, PHKA1-AS1, NMT1, TAF3, TTBK2, TMPRSS11D, HSPA9, ACVR1B, TGS1, ZNF875, CCDC43, TVP23C, IER2, EIF1, SLC1A5, TMEM260, LOC157273,
EZH1, OCLM, FBXO17, FLJ35816, ZFYVE28, GK2, ZSCAN12, BCLAF3, ZRSR2, ARIH2, GLUD2, ARL5B, IL26, KIR3DL1, SMPDL3A, POLR1H, APOC1P1, OSTCP1, ZNF23, NSUN6, DMAC2, PHKA1, GRPEL2, KPNB1, LOC728730,
TCERG1, CDADC1, VARS2, LINC00540, ATAT1, MIDN, CPD, VPS4A, NCR1, AOC2, RETREG3, GPR65, CCDC61, PDZD2, VPS50, LINC00486, ICOS, ZNF576, SLC25A26, LOC283856, GBP2, GRM1, PREX1, ENTPD7, GALM,
CCND3, SERPINA1, NOAZFP, METTL9, DCTD, PRPS2, CIAO2B, GSAP, SRI, TRAV30, EIF1B, LOC100507391, ZCCHC10, BCORP1, SLC25A40, GNAL, WDR43, BCL2A1, HAO2, PPP5C, E2F3, TDRD9, CSRNP1, TMEM132B, SMIM10,
TMCO2, KIR2DS4, SDCBP, MRFAP1, PRF1, XRCC1, LDHAL6B, NAA25, INTS10, NT5C3B, TRIM38, KIR3DL2, FOXR1, ALKAL2, ZNF574, SHOC1, NAE1, KAT6A, FKRP, FBXL13, CST7, ALPK1, NUTM1, PAX4, LOC440704,
GDPD1, ETV1, SUN5, ACVR2B, SSH1, TAB3, GPR84, RPS6KA3, STRIP2, ZFX, OSM, LOC100506354, HELB, VARS1, LRIG2, FLG2, ADD2, CD93, IL4R, VAMP4, EID2B, PDCD6IP, DNAJB7, AKAP8L, DNAJA4,
U2AF1L4, LARS2, FKSG29, TMEM38B, NELFE, HAVCR2, MTRR, NXT1, CHST5, YARS1, NAMPT, HLA-F-AS1, PROSER3, KRI1, LOC285423, DCAF1, DCP1A, NIP7, MOSPD2, ZNF621, SNHG8, FBL, FSHR, ZC3H8, LOC643355,
LOC284561, CDC23, PLSCR2, RABAC1, KCNJ14, TANGO6, SIGLEC7, SKA1, MTHFD2, SIGLECL1, LOC283693, DNAJC25, SERPINB4, TNFRSF8, CCDC71L, HNRNPUL1, SAT1, GADD45A, GEMIN7, PHF11, BRS3, ZIC1, CASR, SCRN2, TMEM268,
H4C1, STX11, LOC145845, CHRNB3, SNW1, ZSCAN26, KRT72, CSNK2B, MS4A15, DHPS, CHRD, GMNN, METTL21EP, LINC00515, EGR2, ANKRD53, HNRNPA2B1, VPS25, ZDHHC19, BAG6, RAD54L2, TIGIT, C19orf47, LRCH3, ARAP2,
GAL3ST2, CACNA2D3, OLAH, EIF3K, KRT82, C18orf54, LYZL4, IGF2BP2-AS1, TSEN15, COX10, NDUFB8, NEIL3, CSTF2T, CNBP, CYTIP, PRLHR, SLC19A2, LOC648691, ZNF25, NR1I3, PFKFB3, OR5J2, DMPK, HYAL6P, TNFRSF10D,
FOSL2, RB1CC1, ABT1, SLC22A9, RPS19, TRAV8-6, EIF4E, CALCOCO2, DUSP12, MBTPS2, ZSWIM6, PXT1, NECAB2, SNRNP27, POMC, KMT5A, HS3ST3B1, GRPEL1, OPN5, NDUFAF5, CCDC125, SCAND3, LOC100128554, WDR36, MGC15705,
U2SURP, LOC100505474, NUDT21, CLDN19, HAUS4, UBQLN2, PRPF38B, ZNF843, FAN1, STAT5B, HPF1, ARL13B, BRD7P3, MYBPC2, ANKRD40, DCAF17, PSMC4, PPP2R2A, CASP1, PDE4D, ZFP90, TIGD1, FRA10AC1, D21S2088E, NPHP3-AS1,
PRELID1, AURKC, LOC286190, IL18RAP, TTTY12, RPS16, GPRC6A, MFF, IRF2, RBM22, ASCL3, DKC1, DMTF1, CHST11, PTPN22, UBE3A, EXOC2, PAFAH1B3, CST9L, RUBCNL, YOD1, SLC2A4, ADAM7, SLC22A1, AAK1,
ITK, MRGPRG-AS1, NAIF1, ZNF346, C1QTNF7, NEK4, UBQLN3, HLX, TACR3, ZC3H4, TASOR, SLF2, GSK3A, KIRREL3-AS3, SH2D2A, TIMM50, IL18R1, CELA3B, DBF4B, DPY19L1, FRMD4B, PFDN4, ERI1, ST7-OT4, RABL3,
IL10, RPS14, SNHG6, ERC2, LEAP2, KATNBL1, ADGRE2, ACSL1, URB1, TMEM160, GEMIN8, RBFOX3, PLEKHA8, LOC100506526, EFTUD2, CYP51A1, LONP1, ACLY, METTL14, ANGEL2, KRTAP2-4, NAV2-AS4, IFNA21, GFOD2, PRDM4,
MARCHF10, ATAD2B, EFHC2, GAS1, AOC3, L2HGDH, ZNF280C, SNORD104, PAPOLG, CD274, TTLL10, NBR1, GMEB2, HEATR1, PFDN2, PDZD9, GABRR2, DDX19A, PPRC1, LOC100507277, ZBTB43, ZBTB11, CDK8, PRKACG, KYAT3,
LOC100505870, TAS2R38, SWT1, GABRA4, SLC25A36, ISL2, FAM89A, UBA6, AWAT1, YLPM1, ABCE1, IFNG, CACNA2D4, IL1R2, HCG18, IL2RB, SPANXA2-OT1, BOLL, CNP, ATP8A2, G0S2, SLC16A7, ZNF37A, MCTP1, RFXAP,
MRPL39, MTUS1, TMEM229B, GNL3, RAD23A, NAA15, TSTD2, H2AC16, DPY19L1P1, BCKDHA, HUS1, EIF2S2, CEACAM8, TTI1, RUNDC1, CCHCR1, OR5P3, LOC100506606, TPO, MTX3, CAMLG, CBFB, PDE4DIP, CIC, CENPH,
CD5, PRELID3B, LOC100506675, NOL10, PRPF39, LOC145694, LINC00588, XPO6, CCDC66, ZNF749, MRPL10, CXorf38, RPL22L1, OR51B6, NPFFR1, FAM90A1, WWC2-AS2, WFDC11, ARHGEF1, BPIFA4P, LPAL2, CCNL1, OGFOD1, KIF5A, BCL6,
HERC5, CDK5RAP1, CCL20, TAS2R4, PDHA1, ROR2, MED12L, CGGBP1, MYSM1, PYGL, OPRL1, JUNB, THPO, CALM3, FRY, PPP2CA, LOC100134368, DOT1L, KLHL15, MDM4, SLC7A6, ZNF830, LOC284578, CBY2, RNASE11,
RIOX2, MARK4, CREBZF, GUF1, TNFSF10, VRK1, C6orf62, TRAV10, KRTAP10-11, AMER2, ITIH5, CCDC169, KIF15, TTLL11, GNRHR, NDUFS7, CRBN, TIPRL, ST18, N4BP2L2-IT2, CSNK1E, TLE3, RAB24, GABRG1, PDRG1,
SLC24A2, FHIT, NLRP7, IFI35, RPRD1B, CELA1, OR2W1, PCNP, ZNF197, IGSF9B, RP1L1, ZBTB32, SFMBT2, SLC25A2, ZNF546, CSF3R, DENND2D, PCA3, PHLDB3, PAXBP1, SLC17A2, LENG1, CCDC97, CKLF, COL6A5,
DDX21, CXCL9, HSPA1L, FCF1, TNS3, CA5B, YTHDC2, TSHZ3, ADCY7, LRRC3, PDGFA, THAP3, GTPBP2, TAF7, GALP, SULT1B1, C20orf203, LY96, SPMIP2, GGNBP2, CHUK, ADAM22, DCAF8, OR5I1, LINC00458,
KRT71, PWAR5, ZHX3, METTL5, AASDH, TRAV12-2, CLRN1, CDK6, NOP53, CD300LB, CCDC93, ZMAT3, ABCA17P, CTAGE1, CD3D, ALLC, LENEP, GRK1, GZMA, LRRC55, LOC339166, TLR6, LOC340017, CDKAL1, ARB2A,
LTBP4, SNORA68, LCP1

Low expression (238):
ZNF205, TP53INP2, ZNF793, ARF3, ACOX1, RETREG2, ZNF891, LSS, ZNF84, DHRS1, DOLK, PRORP, LAMP1, ATG2A, EXO5, WASHC5, PEX39, CENPBD1P, ZNF440, ESYT2, ANO8, COMMD9, PCYT2, SLC38A10, NSMCE2,
TPRN, CDK5, CENPB, MNS1, ZNF280D, TMEM175, GFUS, CPT2, FUCA1, NFATC2, KCTD1, SPNS1, PRXL2A, EGLN1, SWI5, ZNF252P, MAN1B1, C11orf65, MFSD1, TSR3, MRPL1, TMEM14A, CDRT15L2, HCFC1R1, ADCY9,
MAP3K11, SLC31A2, ZNF765, CDC25B, KIFBP, TANGO2, SQLE, FBXW5, BAZ2B, RAB40B, TEX261, STRA13, SMUG1, TMEM141, GALNT7, RIC8B, CHMP1A, ZSWIM8, ATPAF1, MCCC1, IFTAP, ATP6V0D1, SLC66A3, TBC1D22A, PTOV1,
LAMTOR1, SFT2D2, POLR2L, ARHGAP1, CTSD, VMA22, MTG1, RIOX1, ECHS1, MED21, SNN, ZNF260, COMMD4, UROS, ARL6IP1, ZNF136, XPNPEP1, GGCX, CARHSP1, RFNG, TP53I3, ZNF44, PEX10, CLCC1, MLYCD,
MTCL2, DAP, IRF2BP2, BCKDK, ORAI3, BAD, ZNF566, SDHAF2, FAHD1, PIGQ, UBC, ACADVL, TFE3, NPTXR, ZDHHC22, ARHGAP18, VCF1, GNPTG, ZNF100, GNS, ATP6AP1, FOXO3, SQSTM1, HEXIM2, CTNS,
MKKS, GOLGB1, SWAP70, LACTB2, MYH9, NAGPA, WASHC3, NT5DC1, DBI, UEVLD, TPRG1L, ZNF268, FIS1, HECTD3, CAPN1, ZBED8, TMEM230, DDT, EMD, SLC35E3, NUDT19, SNX19, MGP, STUB1, TUBA3C,
AP2M1, TMEM184B, ZNF816, CLN3, ZFYVE19, FAM110A, EHD1, SLC66A1, FBXW4P1, ZNF573, ARPC1A, GYS1, IQGAP3, SLC35D2, SMIM14, CNPY2, GATB, LOC100506082, ORMDL3, FASTKD5, ZNF33B, PCDHB17P, AP5S1, CTDSP2, TUBB4B,
TEX9, GPD2, TRAPPC3, CYP4F8, ZCCHC14, TSC22D1, HDAC1, DNAJB8, SPTBN1, SHC1, CRELD2, DNAJC30, MGA, NDUFB10, ZNF274, ZNHIT1, ELF4, TMEM14B, MB21D2, TRAM2, SLC4A2, SLC66A2, DHRS12, LCMT2, CHMP6,
SLC61A1, RWDD2B, P4HB, MCOLN1, LOC374443, TIGD5, RIC8A, HSPA8, ADD3, ZNF600, RRAS2, TALDO1, ZC3H12C, CEP131, TOB2, ZNF383, ANKRD36BP2, LINC01465, STS, ZNF567, ATG10, TBCK, PIGV, CLDN12, DPP3,
DMAP1, TUBGCP2, A4GALT, ICAM3, MYL6, TCF25, CALHM4, ZDHHC24, CLTA, ATG5, EXOC7, RHOBTB3, ZNF140

Gene set: SUDHL1
